# Immune cell, Prostate

Organism: Homo sapiens
Source: CellMarker 2.0
Tissue: Prostate
Condition: normal

Marker genes (5):
- CD274 (CD274 molecule): review (PMID 32332823)
- CD8A (CD8 subunit alpha): review (PMID 32332823)
- CD8B (CD8 subunit beta): review (PMID 32332823)
- PDCD1 (programmed cell death 1): review (PMID 32332823)
- PDCD1LG2 (programmed cell death 1 ligand 2): review (PMID 32332823)

Cell Ontology: CL:0000738
Papers: Integrative multiplatform molecular profiling of benign prostatic hyperplasia identifies distinct subtypes. Nature communications 2020 (PMID 32332823)
